Organism: Mus musculus
Source: Enrichr library JASPAR PWM Mouse 2025
Set type: genes with a predicted binding motif of a transcription factor near the promoter
Resource: https://jaspar.elixir.no/

Genes (743):
Hsbp1, Smarcc2, Serpine2, Actrt2, Nrip3, Haus6, Diras1, Ric1, Obp2b, Nsmce2, Spcs3, Slc12a7, Thg1l, Uqcc3, Rbm48, DEFB103B, Surf6, Prph2, TAS2R14, Zfp655, Sepsecs, Eddm3b, ZNF845, Trim42, Taf1c,
Sgpp2, Cd55, OR4X2, Irak3, Llph, Matn3, Phf20, Ccdc66, Sgta, Ugt1a7c, Asmt, CYP4F12, Rab5a, Tug1, Or10q1, Ripply3, Pex3, Dmbx1, Krtap4-1, Epha6, Golt1a, Sack1e, Mageb6-ps, Or4c15, Cd164,
Dnajb7, Per2, Stk40, Smim40, Gdi1, Uba5, Cox19, Klhl41, Cenpe, Zgpat, Antxrl, Oas1b, Llgl1, Ten1, Ccdc198, H2al3, Or6b3, ZNF233, Calu, ZNF780A, Gps2, Tnfrsf1b, Mrgprx1, Gpr87, Or2ag2,
Cdk2ap2, Cyb5d2, Kcnk6, Fate1, Megf10, Litafd, Marchf8, CLDN34, Pcid2, Tmem107, Atosa, SLCO6A1, Spop, Fra10ac1, Tmx1, Or8a1, Phf20l1, Alyref, Commd8, Hirip3, Cby1, Or10g9, Xpnpep3, Gabpb1, Pgbd1,
Slc39a7, Sycp3, Pygo2, Bcl2l13, Zcchc3, Map4k2, TAS2R13, Pax6, Atp6v1c1, KRTAP10-11, Crybg2, Klhl36, Tmt1a, ZNF34, Polr2f, Top2a, Tmc2, Tagap, Slc16a1, Hrk, Anpep, Nab2, S100a4, Trmt2b, Snap47,
Tmc6, Kdm5a, Fam227a, St3gal3, KHDC1L, Stard3nl, Fxyd2, PRAMEF7, Abhd4, Colec11, Potefam1, Or5b3, Rtn4rl2, KRTAP13-3, Tbk1, Stard3, Tmem108, Zfp219, Kcp, Mpz, Foxred2, Park7, Aadacl4, Fam219b, Nxph4,
St13, Zmym3, Clcn2, Urb2, Jakmip3, Sult2a1, TGIF2LY, Pank3, Prcd, UGT1A3, SERPINA3, Rnf168, Rtl5, Rbm19, Slc18a1, Dvl1, Dhrs7, Dus4l, Kctd20, Erg, Cyba, Osgep, Or5d3, Tbx5, Ddx56,
CYP4F8, Tns4, Slc31a2, Trmt112, Ism2, Prdm2, Tmem141, Nrn1l, Rbm18, Stom, OR5P2, Dad1, Acaa1a, Or1n1, CMTM2, Pex5, Hhipl2, St6galnac1, MS4A6A, Trank1, Pcnx4, Tubgcp2, Myef2, Ntsr1, Alg13,
Ctdp1, Cul4a, ZNF627, SPATA31F1, Or6c6, SPIN2B, Mroh2a, Rad9a, Krt5, H2ac25, Zfp516, Tmpo, Celsr3, Rcbtb1, Ccdc127, Morc4, Bmp10, S100a5, Pla2g2e, ZNF892, Rmp64, RHOXF1, Syf2, SERPINA1, Gstp1,
Scyl1, Hsd3b1, Irak2, Orai2, Or51f1, Zfp354a, Pgm1, Csta1, Jund, Cd209a, Cep70, Ripk3, Leprotl1, Lgals3, Cd200r1, Tmem67, Psd4, C1qtnf5, Il17rd, Eme1, Gpr19, Gfra4, SSX4B, Pih1d1, Serpinb9,
Senp2, Ino80e, CES2, Chchd4, Eif4a1, Fut7, Etnk1, Tubb3, Ppy, Smg9, LOC107987479, Becn1, Vps26a, Aars2, Il1r2, Lrrc36, Gpt, Lin9, Mfap3, Slc15a4, Gfm1, Abhd8, Sfrp2, Sord, Grk3,
Heca, Zkscan6, Smyd4, Krtap11-1, Adora2a, Wbp2nl, Kat6a, Or10ad1, Plekhb1, Klk1, Tmem59, Atg101, Cep83, Cep192, OR2T8, Agxt, Slc7a2, Slc7a1, Zdhhc13, Gal3st3, Gzmm, Ear3, PPP1R2B, Rasl11b, Hoxb13, Mocs3,
Tesc, Ppp4r3c1, Tmem65, Dlc1, Asxl2, Ces1g, Itgax, Nat8, Osbpl8, Mycbpap, Prss2, Slc38a1, Oxa1l, Morc1, OR7E24, Arhgef16, Neurod1, Gtpbp4, Ptgs1, Pcyt2, Vsnl1, MUC3B, Sdha, Noxred1, ZNF286A,
KRTAP4-3, Ccdc9, Erfl, Mia3, Sema6c, Ncbp2as2, Csf2, Ptrh2, Imp4, Mmachc, Washc5, Atp6v0a4, Ccl27a, Prss51, A3galt2, Artn, Coq7, Npas2, RNF113A, Dnajb4, Tssk2, Lrig1, Rilpl1, Arl5b, Apol7a,
Anapc15, Sec61g, ZNF395, Nos1ap, Tyrobp, Ebf1, Oaz3, S100a9, Ociad1, Commd6, Trp53, CYP3A5, Lce1m, Trpm5, Hsd17b12, Prpf39, Scnn1g, Tctn2, Scn4a, Pygm, Rab3c, Tceanc2, Itgb3bp, Calhm1, Klhl12,
Sdsl, Magohb, Rsad1, Dtnbp1, Magea10, Gm21992, Syngr2, Gpnmb, Dmtf1, LOC124905743, Pxmp2, Plekhg5, Prdx4, Mboat4, Zzef1, Cdh15, Tceal6, Rrbp1, Or2d2, Abhd10, Chp2, OR4A16, Slc6a7, Aatf, Nup188,
Ptpra, Med9, Slc25a17, Nop2, Taf7l, Btla, Taf7, F13a1, Edem2, Mstn, Zbtb43, Bambi, Thada, TAAR8, Kcne4, Rtn4ip1, Rxrb, Stard10, Klrb1, Chaf1b, Tmem201, Prps2, Zfp263, Ppid, Cdpf1,
Naa10, Tax1bp1, Chac1, Epha8, Tcf25, Nprl3, Insl3, Cryzl1, Rnaseh1, Slc41a3, Serpinb6a, Plcz1, OR5T2, Ak3, Fubp1, SIAH1, Rgs6, Hmces, Mageb5, SLCO1B1, Ccdc43, Or8k3, Edil3, Gle1, Tsc1,
Tekt4, Ankrd12, FAM9B, Srp54a, Gprin1, Raet1e, Fgr, Sdr42e1, Ttc3, Cdc5l, H2ap, Aoc1, Oxtr, Acot1, ISOC2, Scarb1, Ccnb1, Slc9a1, Akap8l, Shisa4, Rasal1, Scimp, Tra2b, Kidins220, Elac1,
Aldh16a1, Zg16, Or5m11, Or5an1, Bnip1, Htr7, Ahcyl1, Adss1, Cntn5, Idi2, Gramd1a, Zc2hc1b, Raly, Trp53rkb, Il13ra1, Afg1l, Etv2, Eif3a, Sh3pxd2b, Sap18, KRT6C, Bdp1, Reep3, Tnfrsf9, Esd,
Laptm4b, Kiss1, Fblim1, Nutf2, Sgsm3, Bpifc, ZNF429, Phaf1, Smim33, Prickle4, Arfgef2, Uqcrfs1, Taf5l, Znhit6, Lingo2, Psmc4, Pelo, Cldn16, Pgap4, Etnppl, Abcc5, Dpm1, Cox17, Prdx5, Ncapg2,
Casp14, Wdtc1, Mtmr10, Mbtd1, Heatr9, Ralgapb, Myrip, Fam32a, CLEC4C, Srms, St18, FAM90A19, Brca2, Cfap90, Nps, Ly6d, Yif1b, Col4a3, Shisa3, Kcna4, Or10a3, Dusp28, Col4a4, Sfxn1, Mep1b,
Rhobtb1, Ppp1r1a, H2ac1, Cstb, DYNLT1, Prl, Smim24, Acd, KIAA0040, Dgkk, Mrps5, Usp48, Rps20, Osgepl1, Atp5me, Fam114a2, Rpl19, Degs1, Pzp2, Gapdh, Klhl13, SLC22A9, Cox16, Tie1, Apex1,
Glt1d1, Gzmb, Zc3h4, Tmem126a, OR14C36, Chct1, Ano7, Nlrp4e, Rbmxl1, Dsc3, Lmbr1, Pan3, Abcb8, Krtap5-2, Dcun1d4, Crls1, Lhfpl3, Cerkl, Map3k20, Lmo2, Polr3d, Chrm5, Ctrl, Ifnl2, Sumo2,
Or52n4, SLC60A2, Rgsl1, RBMY1D, Npr2, Or4c12, Emb, Lrrc3b, Arhgap12, Amigo1, Clec2d, ATP5MGL, OR2AJ1, Thoc5, Mrps18a, Ttf2, Mospd3, Trap1, Daam1, Klrc1, Efnb1, Pde7a, Nnt, Wfs1, Ldha,
Slc25a23, Or10a4, Adat2, Ap2b1, TAS2R10, Tmem97, Gmeb2, SLFN12L, Wnt8a, Nucb1, Zranb1, Or4f17, Siglecl1, Apool, Zmym6, OR2A1, Dkkl1, Fam163b, Or4d10, Or2h1, Khk, Trim25, Dolk, Hcls1, Trim17,
Ncbp2, Kctd19, LY6S, Ahcy, Sugt1, Aar2, Rplp2, Cfap69, ZNF561, Polr1a, Nudt18, Chd6, Btk, Stil, Myl6b, Gid4, Dgcr2, Cldn2, Arl2, Slc6a20b, H2ac4, Nhlrc1, Or4b1, Esrrg, Ggt7,
Tex13b, Hsd17b14, OR8G5, Ciart, Pccb, Trip12, Zfp697, Pgf, Ube4b, OR2T5, Slc25a44, Svs3a, Ogfod2, Arhgap4, Wdr88, Ubn1, Unc50, Dlx2, Hpse2, Rapgef5, Ssu72, Clhc1, Chpt1, Slc5a6, Cngb1,
Slc39a10, Gabpa, Vwa3a, Tcp11, Cers1, H2bc13, Qrsl1, Dyrk4, Nolc1, Zfp768, Efhd2, OR4C5, Cdnf, Acox1, Champ1, VN1R5, Pcm1, Fpr2, Lamp1, Mtmr2, Rdh16, Epyc, TRIM6-TRIM34, Gtf3a, Defa6,
Tmem183a, Rxrg, KRTAP4-5, Cdk18, Zbtb1, Rras, Braf, Dis3l2, Sgk3, Efcab12, Qrfpr, Sirpb1a, Suox, Mgmt, Il17f, Slc36a1, Slc9a3

Gene set: NPAS4
